GO Biological Process Annotations 2025
Organism: Homo sapiens
Source: Harmonizome
curated annotations of genes with biological processes

## L-amino acid biosynthetic process
Genes: PSAT1, PSPH, SERINC3, SERINC5

## CTP biosynthetic process
The chemical reactions and pathways resulting in the formation of CTP, cytidine 5'-triphosphate. (Gene Ontology, GO_0006241)
Genes: CTPS1, CTPS2, UCK1, UCK2

## formaldehyde metabolic process
The chemical reactions and pathways involving formaldehyde (methanal, H2C=O), a colorless liquid or gas with a pungent odor, commonly used as a fixative or an antibacterial agent. (Gene Ontology, GO_0046292)
Genes: ADH5, ADH7, KDM3A

## atrioventricular node cell fate commitment
The commitment of cells to atrioventricular (AV) node cell fates and their capacity to differentiate into AV node cells. (Gene Ontology, GO_0060929)
Genes: TBX5

## inorganic diphosphate transport
The directed movement of inorganic diphosphate into, out of or within a cell, or between cells, by means of some agent such as a transporter or pore. (Gene Ontology, GO_0030505)
Genes: ENPP1, ENPP3

## regulation of endodermal cell differentiation
Any process that modulates the frequency, rate or extent of endodermal cell differentiation. (Gene Ontology, GO_1903224)
Genes: COL5A1, COL5A2, DKK1, MACROH2A1

## chorionic trophoblast cell differentiation
The process in which relatively unspecialized cells of the ectoplacental cone acquire specialized structural and/or functional features that characterize chorionic trophoblasts. These cells will migrate towards the spongiotrophoblast layer and give rise to syncytiotrophoblasts of the labyrinthine layer. (Gene Ontology, GO_0060718)
Genes: E2F7, E2F8

## thymine transport
Genes: SLC29A1, SLC29A2

## protein demethylation
The removal of a methyl group, from a protein amino acid. A methyl group is derived from methane by the removal of a hydrogen atom. (Gene Ontology, GO_0006482)
Genes: KDM1A, PHF2, PPME1

## negative regulation of spindle checkpoint
Any process that decreases the rate, frequency, or extent of the spindle checkpoint, a cell cycle checkpoint that delays the metaphase/anaphase transition until the spindle is correctly assembled and oriented, and chromosomes are attached to the spindle. (Gene Ontology, GO_0090233)
Genes: SKA1, SKA3

## regulation of anterior head development
Any process that modulates the frequency, rate or extent of anterior head development. (Gene Ontology, GO_2000742)
Genes: LHX1

## embryonic epithelial tube formation
The morphogenesis of an embryonic epithelium into a tube-shaped structure. (Gene Ontology, GO_0001838)
Genes: SLC39A12

## regulation of protein folding
Any process that modulates the frequency, rate or extent of protein folding. (Gene Ontology, GO_1903332)
Genes: DNAJB2, GRN, HSPA5, POFUT2

## osteoclast maturation
A developmental process, independent of morphogenetic (shape) change, that is required for an osteoclast cell to attain its fully functional state. An osteoclast is a specialized phagocytic cell associated with the absorption and removal of the mineralized matrix of bone tissue, and which typically differentiates from monocytes. (Gene Ontology, GO_0036179)
Genes: P2RX5

## diacylglycerol catabolic process
The chemical reactions and pathways resulting in the breakdown of diacylglycerol, a glyceride in which any two of the R groups (positions not specified) are acyl groups while the remaining R group can be either H or an alkyl group. (Gene Ontology, GO_0046340)
Genes: APOA2, DAGLA, DAGLB, LIPE

## mitochondrial glycyl-tRNA aminoacylation
Genes: GARS1

## regulation of protein monoubiquitination
Any process that modulates the frequency, rate or extent of protein monoubiquitination. (Gene Ontology, GO_1902525)
Genes: BIRC2, FANCM, PDCD6, PEF1, UBB

## cellular response to L-arginine
Genes: CASTOR1, CASTOR2

## farnesyl diphosphate biosynthetic process
The chemical reactions and pathways resulting in the formation of farnesyl diphosphate. (Gene Ontology, GO_0045337)
Genes: FDPS, HMGCS1, HMGCS2

## inosine catabolic process
The chemical reactions and pathways resulting in the breakdown of inosine, hypoxanthine riboside, a nucleoside found free but not in combination in nucleic acids except in the anticodons of some tRNAs. (Gene Ontology, GO_0006148)
Genes: PPY, XDH

## extracellular negative regulation of signal transduction
Any negative regulation of signal transduction that takes place in extracellular region. (Gene Ontology, GO_1900116)
Genes: CD46, LRPAP1, ZNF653

## corneocyte development
The process whose specific outcome is the progression of the corneocyte over time, from its formation to the mature structure. A corneocyte is the last stage of development of a keratinocyte where the keratinocyte flattens, loses its nucleus and eventually delaminates from the epidermis. (Gene Ontology, GO_0003335)
Genes: ABCA12, CDSN

## cornified envelope assembly
Genes: DMKN, STX2, STX4, UGCG

## viral exocytosis
Genes: ARL8B

## endocytic iron import into cell
Genes: TFR2

## NAD catabolic process
The chemical reactions and pathways resulting in the breakdown of nicotinamide adenine dinucleotide, a coenzyme present in most living cells and derived from the B vitamin nicotinic acid; catabolism may be of either the oxidized form, NAD, or the reduced form, NADH. (Gene Ontology, GO_0019677)
Genes: NUDT12, NUDT17, SARM1

## regulation of melanosome transport
Any process that modulates the frequency, rate or extent of melanosome transport. (Gene Ontology, GO_1902908)
Genes: CDH15

## response to dopamine
Any process that results in a change in state or activity of a cell or an organism (in terms of movement, secretion, enzyme production, gene expression, etc.) as a result of a dopamine stimulus. (Gene Ontology, GO_1903350)
Genes: ABL1, LRRK2, PRKN, SULT1A3, TGM2

## positive regulation of thymocyte apoptotic process
Any process that activates or increases the frequency, rate or extent of thymocyte death by apoptotic process. (Gene Ontology, GO_0070245)
Genes: ADAM8, BBC3, TP53, ZC3H8

## glomerular capillary formation
The process that gives rise to a glomerular capillary. This process pertains to the initial formation of a structure from unspecified parts. (Gene Ontology, GO_0072104)
Genes: BMP4, PDGFRA, PDGFRB, TCF21

